Organism: Homo sapiens
Source: Gene Ontology annotations
Aspect: biological process
Evidence codes: IDA direct assay; IMP mutant phenotype; ISS sequence or structural similarity

Genes annotated directly (53):
- ADCYAP1 (adenylate cyclase activating polypeptide 1): involved in, IDA PMID:23800469
- ALS2 (alsin Rho guanine nucleotide exchange factor ALS2): involved in, IDA PMID:16049005
- ARAP1 (ArfGAP with RhoGAP domain, ankyrin repeat and PH domain 1): involved in, IDA PMID:11804590
- ARHGAP11A: involved in, IDA PMID:27957544
- ASAP3 (ArfGAP with SH3 domain, ankyrin repeat and PH domain 3): involved in, IDA PMID:18400762
- BARGIN: involved in, IMP PMID:23223568
- BCAR3 (BCAR3 adaptor protein, NSP family member): involved in, IMP PMID:19086031
- DAB2IP (DAB2 interacting protein): involved in, IMP PMID:29156729
- DOCK8 (dedicator of cytokinesis 8): involved in, IDA PMID:28028151
- ECT2 (epithelial cell transforming 2): involved in, IDA PMID:17115030; IDA PMID:19617897; IDA PMID:20047078; IMP PMID:21373644
- EVI5 (ecotropic viral integration site 5): involved in, IDA PMID:17562788
- EVI5L (ecotropic viral integration site 5 like): involved in, IDA (has input RAB23) PMID:17646400
- EZH2 (enhancer of zeste 2 polycomb repressive complex 2 subunit): involved in, IDA PMID:20154697
- ITGA6 (integrin subunit alpha 6): involved in, IMP (occurs in ameloblast; has input RHOA) PMID:25911094
- ITGB1 (integrin subunit beta 1): involved in, IMP (occurs in ameloblast; has input RHOA) PMID:25911094
- MMUT (methylmalonyl-CoA mutase): involved in, IDA PMID:20876572; IDA PMID:28497574
- NDEL1 (nudE neurodevelopment protein 1 like 1): involved in, IMP PMID:21283621
- NET1 (neuroepithelial cell transforming 1): involved in, IMP PMID:21373644
- NF1 (neurofibromin 1): acts upstream of or within, IMP PMID:16648142 | involved in, IDA PMID:2121371
- NTRK1 (neurotrophic receptor tyrosine kinase 1): involved in, IDA PMID:15488758
- ODAM (odontogenic, ameloblast associated): involved in, IMP (occurs in ameloblast; has input RHOA) PMID:25911094
- PRTN3 (proteinase 3): involved in, IMP (has input RAC1) PMID:23202369
- RAB11FIP2 (RAB11 family interacting protein 2): involved in, IDA PMID:30883606
- RACK1 (receptor for activated C kinase 1): involved in, IDA PMID:20499158
- RALBP1 (ralA binding protein 1): involved in, IDA PMID:7673236
- RAP1GAP: involved in, IDA PMID:15141215
- RAPGEF1 (Rap guanine nucleotide exchange factor 1): involved in, IDA PMID:10548487; IMP PMID:21840392
- RAPGEF2 (Rap guanine nucleotide exchange factor 2): involved in, IDA PMID:10548487; IDA PMID:10608844; IDA PMID:10801446; IDA PMID:11359771; 4 more
- RAPGEF3 (Rap guanine nucleotide exchange factor 3): involved in, IMP PMID:21840392
- RASGRP2 (RAS guanyl releasing protein 2): involved in, IDA PMID:24958846
- RGP1 (RGP1 partner of RAB6A GEF complex): involved in, IDA PMID:23091056
- RGS1 (regulator of G protein signaling 1): involved in, IDA PMID:10480894; IDA PMID:18434541
- RGS10 (regulator of G protein signaling 10): involved in, IDA PMID:18434541
- RGS16 (regulator of G protein signaling 16): involved in, IDA PMID:18434541
- RGS6 (regulator of G protein signaling 6): involved in, IDA PMID:10521509
- RGS7 (regulator of G protein signaling 7): involved in, IDA PMID:10521509
- RGS8 (regulator of G protein signaling 8): involved in, IDA PMID:18434541
- RIC1 (RIC1 partner of RAB6A GEF complex): involved in, IDA PMID:23091056
- S100A10 (S100 calcium binding protein A10): involved in, IMP (has input RAC1) PMID:23129259
- SEMA4D (semaphorin 4D): involved in, IMP PMID:19788569
- SGSM3 (small G protein signaling modulator 3): involved in, IDA PMID:17562788
- SH3BP1 (SH3 domain binding protein 1): involved in, IMP PMID:22891260; IMP PMID:24841563
- SNX13 (sorting nexin 13): involved in, IDA PMID:11729322
- SNX18 (sorting nexin 18): involved in, IDA PMID:20427313
- SNX9 (sorting nexin 9): involved in, IDA PMID:15703209
- SRGAP2: involved in, IMP PMID:20810653; IDA PMID:21148482; IDA PMID:27373832
- TBC1D2 (TBC1 domain family member 2): involved in, IDA PMID:20116244
- TBC1D20 (TBC1 domain family member 20): involved in, IMP (has input RAB1A; has input RAB2A) PMID:17684057
- TBC1D30 (TBC1 domain family member 30): involved in, IDA (has input RAB8A) PMID:17646400
- TBC1D7 (TBC1 domain family member 7): involved in, IDA (has input RAB17) PMID:17646400
- USP17L2 (ubiquitin specific peptidase 17 like family member 2): involved in, IMP PMID:21448158
- USP6NL (USP6 N-terminal like): involved in, IDA PMID:17562788
- ZC3H15 (zinc finger CCCH-type containing 15): involved in, IDA PMID:23711155

Genes annotated directly: involved in, ISS (7):
- DOCK10 (dedicator of cytokinesis 10)
- DOCK11 (dedicator of cytokinesis 11)
- DOCK9 (dedicator of cytokinesis 9)
- PLXNB1 (plexin B1)
- RAP1A (RAP1A, member of RAS oncogene family)
- RTN4R (reticulon 4 receptor)
- THY1 (Thy-1 cell surface antigen)

Shown not to apply (2):
- ARHGAP11B: involved in, IDA PMID:27957544
- NTRK1 : involved in, IDA PMID:15488758

Further genes annotated to more specific terms (19):
ABR, APC2, ARHGAP42, ARHGEF16, BCR, CCDC125, CORO1C, MTSS2, RALGAPA1, RALGAPA2, RALGAPB, RANGAP1, RASGRP1, RHOG, SCRIB, SIPA1L1, SYDE1, SYDE2, TSC1

GO term: positive regulation of GTPase activity
Any process that activates or increases the activity of a GTPase.
Identifier: GO:0043547
Synonyms: up regulation of GTPase activity; up-regulation of GTPase activity; upregulation of GTPase activity
Parent terms: is a regulation of GTPase activity; is a positive regulation of hydrolase activity
Child terms with annotated genes: activation of GTPase activity (21)
